microRNA set: receptor-receptor interaction (GO:0090722)
Species: Mus musculus
Database: miEAA, GO Annotations indirect mature

microRNAs (7):
mmu-miR-15a-5p mmu-miR-1912-3p mmu-miR-1192 mmu-miR-24-3p mmu-miR-495-3p mmu-miR-16-5p mmu-miR-690
